# ANKIB1

Organism: Homo sapiens
Source: miEAA, NPInter mature

microRNAs (26):
- hsa-miR-3126-3p
- hsa-miR-3120-3p
- hsa-miR-421
- hsa-miR-496
- hsa-miR-3128
- hsa-miR-708-3p
- hsa-miR-25-3p
- hsa-miR-574-3p
- hsa-miR-936
- hsa-miR-377-3p
- hsa-miR-561-3p
- hsa-miR-155-3p
- hsa-miR-449c-3p
- hsa-miR-4272
- hsa-miR-130a-3p
- hsa-miR-103a-2-5p
- hsa-miR-26a-2-3p
- hsa-miR-4310
- hsa-miR-424-5p
- hsa-miR-545-3p
- hsa-miR-1305
- hsa-miR-30e-3p
- hsa-miR-92a-1-5p
- hsa-miR-122-3p
- hsa-miR-495-3p
- hsa-miR-486-3p
